# clustering of voltage-gated sodium channels

Organism: Bos taurus
Source: Gene Ontology annotations
Aspect: biological process
Evidence codes: IEA electronic annotation; ISS sequence or structural similarity

The process in which voltage-gated sodium channels become localized together in high densities. In animals, nodes of Ranvier differ dramatically from internodal axonal regions in very high densities of voltage-dependent sodium (Nav) channels responsible for the rapid, inward ionic currents that produce membrane depolarization.

Genes annotated directly (4):
- MYOC (myocilin): involved in, ISS
- NRCAM (neuronal cell adhesion molecule): involved in, IEA
- SCLT1 (sodium channel and clathrin linker 1): involved in, IEA
- SPTBN4 (spectrin beta, non-erythrocytic 4): involved in, IEA

Identifier: GO:0045162
Synonyms: clustering of voltage gated sodium channels; clustering of voltage-dependent sodium channels; Nav channel clustering; voltage-gated sodium channel clustering
Parent terms: is a neuronal ion channel clustering
